Organism: Schizosaccharomyces pombe
Source: Gene Ontology annotations
Aspect: molecular function
Evidence codes: ISO sequence orthology

Genes annotated directly (1):
- ach1 (acetyl-CoA hydrolase): enables, ISO

GO term: succinyl-CoA:3-oxo-acid CoA-transferase activity
Catalysis of the reaction: succinyl-CoA + a 3-oxo acid = succinate + a 3-oxo-acyl-CoA.
Identifier: GO:0008260
Synonyms: 3-oxoacid CoA-transferase activity; Succinyl-CoA:3-ketoacid-CoA transferase
Parent terms: is a CoA-transferase activity
